Organism: Sus scrofa
Source: Gene Ontology annotations
Aspect: molecular function
Evidence codes: IBA biological aspect of ancestor; IEA electronic annotation

Genes annotated directly (3):
- DICER1: enables, IEA; IBA
- DROSHA: enables, IEA; IBA
- MRPL44 (mitochondrial ribosomal protein L44): enables, IEA

GO term: ribonuclease III activity
Catalysis of the endonucleolytic cleavage of RNA with 5'-phosphomonoesters and 3'-OH termini; makes two staggered cuts in both strands of dsRNA, leaving a 3' overhang of 2 nt.
Identifier: GO:0004525
Parent terms: is a RNA endonuclease activity producing 5'-phosphomonoesters, hydrolytic mechanism; is a double-stranded RNA-specific ribonuclease activity
